Organism: Drosophila melanogaster
Source: FlyBase phenotype annotations (phenotypic class, or the anatomical structure affected)

Genes whose perturbation gives this phenotype (15):
- drosha (drosha): drosha<21K11> (somatic clone) PMID:24474768
- plum (plum): plum<Δ1> (adult stage, cell non-autonomous, somatic clone) PMID:31611773; plum<V11X> (adult stage) PMID:31611773; plum<Δ1> (adult stage) PMID:31611773
- fuss (fussel): fuss<Df(4)CORL> PMID:22874913
- Cul1 (Cullin 1): Cul1<EX> (somatic clone) PMID:24068890
- Dcr-1 (Dicer-1): Dcr-1<Q1147X> (somatic clone) PMID:24474768
- Nmnat (Nicotinamide mononucleotide adenylyltransferase): Nmnat<1> (somatic clone) PMID:23264732
- FoxP (Forkhead box P): FoxP<5-SZ-3955> (adult stage) PMID:29706545; FoxP<GD4320> (adult stage) PMID:29706545
- bsk (basket): bsk<flp147E> PMID:23264732
- Hr51 (Hormone receptor 51): Hr51<Z0001> (somatic clone) PMID:22921367; Hr51<X1> (somatic clone) PMID:22921367
- pasha (partner of drosha): pasha<KO> PMID:24474768
- Hr39 (Hormone receptor-like in 39): Hr39<C105> PMID:21131955
- Atx2 (Ataxin-2): Atx2<06490> (somatic clone) PMID:40757879
- AGO1 (Argonaute-1): AGO1<Q127X> (somatic clone) PMID:24474768
- Strip (Striatin interacting protein): Strip<dogi> (adult stage, somatic clone) PMID:26644129
- Wnt5 (Wnt oncogene analog 5): Wnt5<400> PMID:25981040

Phenotype: alpha/beta Kenyon cell
Mushroom body neuron that bifurcates at the anterior end of the pedunculus and projects into the alpha and beta lobes of the adult mushroom body (Lee et al., 1999). The alpha/beta neurons are the last born of the Kenyon cells, generated during the pupal stage (Lee et al., 1999). In the pedunculus, the alpha/beta neurons occupy the core stratum with the alpha'/beta' neurons in the intermediate stratum and the gamma neurons at the periphery (Tanaka et al., 2008; Li et al., 2020). They are cholinergic neurons (Pankova & Borst, 2017) and they express sNPF (Johard et al., 2008; Barnstedt et al., 2016; Croset et al., 2018). There are around 900-1000 of these cells per hemisphere (Aso et al., 2014; Li et al., 2020).
Identifier: FBbt:00100248
Synonyms: alpha/beta KC; alpha/beta neuron; KCab; mushroom body alpha/beta neuron
Parent terms: is a sNPF neuron; is a adult Kenyon cell; is a neurosecretory cell of adult brain; is a adult peptidergic neuron
